TG(22:1(13Z)/18:4(6Z,9Z,12Z,15Z)/18:4(6Z,9Z,12Z,15Z))
Homo sapiens, Harmonizome dataset HMDB Metabolites of Enzymes

Link: http://www.hmdb.ca/metabolites/HMDB51827
Set type: metabolite
Association: protein-metabolite associations by manual literature curation
Measurement: association by literature curation

Genes (34):
APOC3, PLB1, P4HB, PNLIPRP2, MGLL, MOGAT3, MOGAT2, DGAT1, APOA4, APOB, APOA5, MTTP, CETP, CES1, APOA1, LPL, LIPA, LIPE, PNPLA3, CPT2, DGAT2, APOE, CEL, LIPF, LIPC,
PNPLA4, CD36, PNLIPRP1, MOGAT1, CPT1A, CPT1B, SLC27A1, LIPG, PNLIP
